Infective endocarditis
Homo sapiens, Enrichr library Rare Diseases AutoRIF Gene Lists

Set type: genes associated with a disease
Resource: https://amp.pharm.mssm.edu/geneshot/

Genes (107):
ACE, ADA, AGA, AHR, AIP, ANG, APC, APP, AVP, BAD, BAX, BCR, BID, C2, C3, CAD, CALCA, CAPS, CASP1, CCS, CD14, CD4, CD86, CHIA, CIC,
COIL, CRP, DAO, DAP, DENND2B, EBP, EGFR, ERAS, FAP, FAU, FBN1, FIP1L1, GAL, GAN, GCA, HAL, HP, HPN, ICAM1, IDS, IL10, IL1B, IL6, INHA, ITCH,
KIN, KIT, KY, LTA, LUM, MAK, MAL, MALL, MANEA, MARCO, MARS1, MIP, MPO, MSN, MUC16, MVP, NOD1, NOD2, NODAL, NPS, NTM, OSCAR, PAH, PDGFRA, PML,
POLE, POLL, POR, PTGS2, PTS, PVR, RAN, RECK, REN, RHD, RHO, SAG, SCD, SCT, SMPD1, SMS, SRI, SRL, SRR, STH, STS, TG, TLE5, TLR2, TLR4,
TNF, TOX, TST, TTPA, UBC, VIP, VWF
